Organism: Mus musculus
Source: CellMarker 2.0
Tissue: Undefined
Condition: normal

Marker genes (5):
- Itgae (integrin alpha E, epithelial-associated): reported as CD103; experiment (PMID 34880136)
- Il7r (interleukin 7 receptor): reported as CD127; experiment (PMID 34880136)
- Cd200r1 (CD200 receptor 1): experiment (PMID 34880136)
- Cd69 (CD69 antigen): experiment (PMID 34880136)
- Itga1 (integrin alpha 1): experiment (PMID 34880136)

Cell type: Innate lymphoid cell, Undefined
Cell Ontology: CL:0001065
Papers: Hobit confers tissue-dependent programs to type 1 innate lymphoid cells. Proceedings of the National Academy of Sciences of the United States of America 2021 (PMID 34880136)
